ZNF606 (zinc finger protein 606)
Homo sapiens, ChEA3 tissue library, muscle

Content: genes co-expressed with the factor in samples of this tissue

Co-expressed genes (300):
DOP1A, ZNF776, CEP192, ATF7IP, NHLRC2, ATAD2B, RBM12B, PHIP, ZNF644, BRWD1, ERCC6L2, DMXL1, LNPEP, MGA, ALMS1, LCORL, ZNF780B, SMAD4, ZNF197, PPP6R3, ZBTB37, ZNF292, ANKRD26, SCAF8, BMPR1A,
ARID2, ZNF510, SPG11, MYO9A, MLH3, FANCM, ZNF782, LRP6, VPS8, RANBP2, BPTF, MED13, ZNF148, RALGAPA1, LONP2, CPLANE1, DICER1, HIPK3, MPHOSPH9, ZNF772, WDR33, TOGARAM1, BRD10, SENP6, ZNF594,
HELZ, KANSL1L, CEP350, BIRC6, USP34, LNPK, RICTOR, UBN2, PHF3, ZNF573, ELF2, CHD9, LTN1, LRIG2, ARHGAP5, ZFP30, TNRC6B, PIAS2, ARFGEF1, ICE2, BLTP1, ZNF417, ZNF638, VPS54, GPATCH2L,
AKAP9, TTBK2, PCM1, LCOR, PIKFYVE, RTTN, BAZ2B, RBAK, FBXO38, NAA25, TUT4, ATRX, ZNF808, XPO4, TAS2R30, SNX13, ZNF418, ZFYVE16, N4BP2L2, ANKAR, INTS2, RP11-33B1.1, MED13L, VPS13C, GAPVD1,
CARF, MTR, RAPGEF6, SETD2, FAM135A, ERBIN, CEP97, CCDC66, LRBA, KLHL24, NCOA2, VPS13A, ZNF44, APC, DYRK1A, ATG2B, MALT1, UBE3A, PHC3, ZDBF2, CAPN7, CENPC, DDX6, DMD, ZFX,
MAP4K3, ZNF84, PCF11, RP11-1023L17.1, QKI, SCAF11, PIK3CA, TET2, ZNF91, PEX13, SP4, ZNF484, SEPSECS, ANKRD17, MKLN1, ZNF407, C1GALT1P1, GAB1, HEATR5B, CDK13, SLC60A2, VEZT, CACUL1, BDP1, ZNF236,
LIFR, WDR7, ZBED6, ZMYM2, TCP11L2, PTBP2, FILIP1, RC3H1, CAMSAP2, NSD1, CEP85L, BARD1, CRYBG3, SCAI, HMBOX1, ZNF721, ACVR2B, IKZF2, TDRD3, ASH1L, SENP7, PPP1R9A, PEX1, ZNF81, DENND4C,
FBXL4, TNKS, RNPC3, RIF1, ZNF451, RP11-176H8.1, FNIP1, ZNF264, EPC1, ATE1, RALGAPA1P1, ZNF614, ZNF248, PIAS1, HDAC9, POU2F1, EPB41L5, ZNF33A, ZNF543, ZC3H6, KDM4C, EPS15, UBR1, YTHDC2, EPM2AIP1,
RSBN1L, DYRK2, USP47, PIK3R4, GPBP1L1, PGGT1B, DZIP3, ZNF844, METTL25, UBR5, HOOK3, ZNF652, RP11-454F8.2, PTPN4, VCPIP1, USP9X, NR2C2, ANKRD36, ZMYM4, JAK2, ARHGEF12, ZNF441, MPDZ, BTBD7, RB1CC1,
CEP295, USP37, NBAS, ZNF141, PCCA, ZNF548, RAPGEF2, RBM41, ZNF507, TULP4, RP11-213G2.3, PCDHGB8P, RBM15, CDKAL1, ICE1, ZDHHC21, ATP8A2P2, CLOCK, ZRANB3, HECTD1, KMT2C, KMT5B, ZNF875, ZNF17, NF1,
ZNF254, NOL9, PDS5B, POMK, PROX1, CHD6, ZNF814, GDAP2, WDFY3, DCAF16, CEP95, SHPRH, ADAM20, ANGEL2, PIK3C3, EMSY, KANSL1, MDM4, RP11-93L14.1, CLASP1, AC006994.1, RP11-578F21.1, LMBR1, MLLT10, NBEA,
MTPAP, ZNF577, ROCK2, CTD-2540L5.9, SSBP2, TTC21B, ZNF283, NPAT, XRN1, RNF19A, NIPBL, ANKRD12, MARCHF6, ARFGEF2, ZNF460, HNRNPRP1, HCFC2, ZFP14, MBD5, SACS, TRIM33, PCDHGB9P, INO80D, TAS2R64P, MAP3K2
